PMC2972642__F2
Homo sapiens, Harmonizome dataset PFOCR Pathway Figure Associations 2024

REVIEW: Oxytocin: Crossing the Bridge between Basic Science and Pharmacotherapy. (Pathway Figure Optical Character Recognition, )

Study: PMC2972642
Link: https://pfocr.wikipathways.org/figures/PMC2972642__F2.html
Set type: pathway
Association: protein-pathway associations extracted from figures in published literature
Measurement: association by literature curation

Genes (7):
- CCND1 (cyclin D1)
- ELK1 (ETS transcription factor ELK1)
- EEF2 (eukaryotic translation elongation factor 2)
- RHOA (ras homolog family member A)
- INSR (insulin receptor)
- F2 (coagulation factor II, thrombin)
- MEF2C (myocyte enhancer factor 2C)
